# mammillary area

Organism: Mus musculus (genes given as human orthologs)
Source: Harmonizome dataset Allen Brain Atlas Adult Mouse Brain Tissue Gene Expression Profiles
Set type: tissue
Association: gene-tissue associations by differential expression of gene across tissues
Measurement: gene expression by in situ hybridization

High expression (1490):
NKPD1, EXOSC7, TMEM95, CENPF, TMEM97, AKT1, TIFAB, BCAN, ZNF346, RETN, DPH7, CD86, DCDC2, ARHGAP17, OSBPL2, CCDC32, RIPPLY3, ANXA4, TMEM45B, ZBP1, FGG, DPEP1, BUB3, CANT1, ZG16,
MIOX, STMND1, CCL19, ANXA13, EXOSC3, TBC1D8B, WFDC1, SERPINB8, STAB1, TIPIN, TMEM273, TMEM14C, CLCC1, TMEM79, PIK3R4, BCKDK, MTHFR, LMNA, MAP3K13, SIRT5, TMEM196, HADH, TXNRD2, CSNK1E, SERPING1,
UHRF1, MYPN, FGL2, VKORC1, GLS, GPX6, RNF38, GHRHR, TM4SF4, RASSF7, ELOVL3, SLC38A7, COL4A1, CHTF18, GPR142, PARP9, BIRC5, GOLGA5, MEOX1, UCHL1, TTC14, DDX47, DES, METTL18, TNS3,
ZNF410, C3orf52, ADM, FASTKD4, PLEK2, DCPH1, GRHPR, TAP2, FCER2, CCL2, BAIAP2L1, USP19, ELL, BLOC1S4, IPO4, ETAA1, TRAPPC5, PPP1R14D, TMEM165, ACOX1, SLC7A6OS, CETN3, CMKLR2, DDAH2, GET4,
MAPK9, PACC1, TRMT6, COL5A2, CACNG1, GAST, INTS8, SULT1C3, CPN1, FMO1, RPL37, CBFA2T2, CYP39A1, FXYD5, SAV1, RNF40, AKAP10, NXPH4, CLIC1, C1S, IMPA2, THAP2, MAT1A, MBL2, PDIA5,
RNASE9, HHAT, CCNH, CHRDL1, DUOXA1, SLC5A11, CDC42EP5, PTS, KERA, E2F3, SIRT3, CSHL1, CLDN8, CEP41, IFT70A, TRIM56, YTHDF2, SERPINA10, OR2T1, ASCL2, LMBR1L, TMEM209, AAR2, CCN4, FGFR1,
RPP21, TREX1, CFB, PALLD, MKRN1, DNAAF5, OR1D2, SPTSSB, SLC7A5, TMCO4, MYLK, P3H1, CYP3A5, UBASH3A, STK4, HLA-DQA1, FRMD5, TMEM9B, EDDM3B, ZNF518B, CAPS2, GFPT2, SERPINB12, CCDC127, WDR46,
PELI2, TM9SF4, HES7, SPON2, PLET1, POLD2, S100A6, FABP3, TBC1D10B, NUFIP1, ABCA13, TMEM184B, CERS3, EMP3, SYTL4, FASTKD5, NKAIN4, GPR174, MAP7D3, MYL12B, TBCE, TIGD3, MAML3, RPS6KB2, SNCAIP,
MOSPD1, MPZL2, DUSP13B, FBXO32, PARVG, SCYL1, RNF139, ALDH16A1, VTN, SELL, CHGA, EFCAB14, TIMP1, TTLL12, MGARP, C11orf86, GIN1, UBE2A, FBP2, RFC4, C2orf68, COX7A2, PLAC1, CFAP418, F3,
NAB2, LRTM1, SLC35A1, PPCDC, GNAS, CSRNP1, ALG5, NRSN1, TMEM144, PPIH, ZFP42, EFHD1, TP53RK, AADAT, CALR3, SPACA7, APOBEC3B, LIAS, PFKM, MYOZ1, CHPT1, DNA2, KDM4B, PDE6A, UPK1B,
FBXO8, KRT14, EGF, SNRPD2, MACROH2A2, HDGF, RBM11, CP, CXCR1, PILRA, SLC15A2, WDR55, PLEKHF2, SNAP47, CXCR2, FBP1, KIF18A, CTSK, PSMG2, MCCC1, SPRY1, ALDH9A1, ATP6V1G2, LEFTY1, ZNF263,
DPYSL5, DTNBP1, SRBD1, CYP26A1, DNAAF6, PABPC4, PIK3C2B, REC8, CHST7, COMMD3-BMI1, PPOX, IZUMO1, PLA1A, ABCC9, MYBPC2, COX16, CPE, GBP7, TNFRSF11B, TRIB3, CCDC77, RNF170, CD5L, FBLN1, AIMP2,
C1GALT1, RTP2, GGCX, CRIPTO, AIF1L, IL18BP, WASHC1, MYH7, RTN4IP1, XXYLT1, ALG9, SECTM1, P2RX7, TCF25, FOXS1, CENPQ, ZNF565, RGS7, CAPN9, TMEM140, SLA2, CARTPT, CXCL10, LZTFL1, FAM178B,
RNF185, MED27, ZC3HC1, ITLN1, CMTM8, TRIM31, MTMR9, EXOSC2, SUV39H2, C11orf24, DEGS2, OTOR, LOX, NOXA1, GNB1L, APOF, LDB2, DND1, ENPP1, COL9A1, SCNM1, CDK20, DHRS11, ATL3, FLT1,
HSD17B2, D2HGDH, BTN1A1, ATPAF2, ZSWIM3, CMC2, STMN4, HSPB7, ABHD14B, TRAPPC2, ZPR1, AGFG2, CCNB2, ME2, REEP3, MOGAT2, CBR1, SLC44A4, GRM6, PLA2G2C, SCARF2, GJB2, STK3, LAMB2, PFDN2,
GPX7, GLB1L2, MZT2A, P2RX2, HNMT, NUPR1, IL1R2, GEMIN4, PSMG3, CLCA1, GTF2I, NFYC, PPP4C, HYAL1, RPL6, MATK, CLDN10, BICRA, PELO, CUL7, SLX9, GRM7, GLE1, AATF, TXNIP,
BMX, GFI1B, IL20RB, GLIS2, USP16, SNX11, CD300C, ARMCX2, KLK3, GIGYF1, SCNN1G, CHRM5, NANS, CATSPER3, TMEM106C, C2, MYOC, YIPF7, TEX11, ZFYVE19, ST6GALNAC4, MASP2, STYXL1, PLEKHF1, G3BP1,
PLSCR3, FAM76B, H2AZ1, COL1A1, PELI1, IK, CIDEB, PTDSS2, IRX1, NME5, PACRGL, MYOCD, FHL5, JADE1, ZFAND2B, MPPED2, ZNF623, MCRIP2, CD79A, DNASE2, DAPK2, RECQL5, NUTF2, CRISPLD1, SLC25A24,
SLC33A2, TP53I11, EVI2B, NDOR1, SKIDA1, AXL, TMEM161B, DNAJC24, FGB, ADH7, SLC5A12, COL20A1, SLC4A1, NPDC1, TNS2, ATP6V0A4, SLC28A2, NLRX1, GPR34, AAAS, GJB5, SPAG1, DMWD, ABCD4, RNPEPL1,
PDIK1L, AARSD1, CD7, RAD51D, SASS6, FZD2, PLCB3, TSC22D1, AIRE, ALDH2, RSU1, AADAC, TMUB1, HOXD10, COL4A5, GNMT, OASL, EPHX3, GPR156, NAA15, MMP11, ERCC8, MATN1, NMRK1, TRAM2,
REX1BD, ERCC5, ARPC1B, BTN2A2, BCL2L10, IL13RA1, MMP9, HDC, NXPE2, EPB41L5, LOXL3, GALM, ABHD5, PGLYRP1, USP21, ZBTB37, FCGRT, ARL6, ZDHHC4, DNASE1L3, VWA1, CFAP58, EXOC6, VASH1, NLRP2,
EIF3I, SAP18, TSLIG2, VPS16, SLC6A12, EMG1, SLC22A12, PGM2, BMP15, MNS1, PRELP, ECHDC1, TNK1, ADAMTSL4, APOC4, ZC3H12D, SMC5, IRGC, LOC102723899, DEPTOR, PIPOX, SDF4, SLC25A35, FTCD, CRIP1,
NIPSNAP3A, EDEM1, CA3, ZNF354A, HCK, FARS2, CD74, RIPK1, LRRC42, JAML, HPN, NATD1, ZFP36, F10, PSKH1, SARDH, CAV1, CDC73, RNF115, NALF1, RGS1, CXCL13, IL1RN, NIF3L1, CCL22,
EBP, BARHL2, GUCY2C, DPH6, IGF2, APPBP2, ARF6, CDC16, MPP4, MRPL32, NUP155, GABARAP, WNT6, WEE2, RWDD2B, DCAF10, KCNE4, MCTP1, EMCN, SMTN, DHPS, ARR3, TCL1A, CRTAP, DDI2,
HSD17B10, PDK4, THTPA, LAP3, FAM161B, ZC3H8, IL6R, FHIT, CRYZ, TRIR, BEND5, RPS6KL1, MIA2, TXNDC11, ACSL5, MSI1, ZHX1, IL2RB, PPP4R1, SYNPO2L, ZNF2, SLC35F6, MOGAT1, DUS4L, STARD10,
HDAC5, IL4, ALDH1L2, SLC25A11, MFAP2, TOR1A, PRDM9, DGKB, PATL1, TAPBPL, GJB6, UNG, TMPRSS6, POLE3, ANGPTL7, ARMC12, SERP1, NFIL3, TEX44, FAM53A, SERPINA12, WIF1, SERPINA1, UPF1, MND1,
LENEP, UGT2B28, NUDCD2, CST11, ENKD1, CENPO, FCF1, MBD3L1, FXYD1, IL24, PRSS41, OPN1LW, ADI1, MAFK, MEPCE, AOX1, SDS, RPS6KA6, RYR2, HTR3B, POU2F2, SLC16A10, JUN, MYL9, PHKB,
MTHFD2L, C1orf50, TNXB, CREB3L3, P3H4, MYO5B, PITX2, TMEM185B, EVA1A, RABAC1, PDC, POU2AF1, TMA16, SOCS4, IGF2BP3, ENG, ABL1, RLBP1, KIF12, ALPG, PABPC4L, GNB2, SLC67A1, GLMP, SMPD2,
C1QTNF2, RASSF1, EMC3, RIOK1, BTG4, PPP1R1A, SEC31B, PLGRKT, BGN, TARS1, NSMCE1, DPM3, PROM2, CBX2, USB1, FRG1, ENPP5, SHISA9, KIF22, WDR73, RHEBL1, EMILIN2, SUOX, CELA1, BID,
FIBP, C1orf35, ADAT1, EBI3, RAB39A, IKZF1, AFM, MEF2B, TMEM234, DOCK7, FBLIM1, MATN4, TMT1B, LRRC45, SLC34A3, C1D, NAA80, C19orf47, HYAL4, UBL5, PRR5, CCNB1, RPL12, BTC, LRRC40,
PLEKHO2, YAE1, OSGIN1, RIN2, USP24, GTF2E2, TMEM176A, MACROD1, ARID3B, PKIG, B3GALT4, PARD6G, NFATC2IP, DRAM2, ATP6V1C1, OCSTAMP, IDNK, MPPE1, GTF2A2, GPR22, FEZ1, CD180, VSNL1, CSK, MKLN1,
HGD, FASLG, EDF1, HIPK3, AP4B1, CTXN2, SLC17A2, LRRC10, ALDH18A1, PDGFRB, TRAF5, HYKK, GRAP2, TSPAN8, KCNMB3, RFC3, CD300E, DDX3Y, SMIM3, APBB1, CINP, UTRN, CST8, GNAO1, NOS3,
ACCS, EPHA8, IL17RC, APOC2, FBXL5, CREM, SLC5A2, IGFBP7, EML6, SMC1B, TNNI3, SMAD2, WNT3A, C3, TGFB1I1, MYL6B, ADGRL2, CCDC28B, ORC5, AQP3, PLEK, PHEX, TOR1B, CYB561D2, FGF14,
TMEM38B, CD248, CACNB2, MYOT, CELA2A, CNOT4, ASF1B, EPHB3, SLC5A9, MRPS12, CRIP3, ACTL7B, CST5, NXNL1, FANK1, TFPI, CALCRL, ARRDC2, HOOK3, ZDHHC13, SFT2D2, LAIR1, TMPRSS11D, FOLR2, VMA22,
MUSTN1, FREM2, NUDT1, SNX9, ARMCX3, ALPK1, MYOM3, CCNE2, GLRX2, LMTK3, ABHD16A, MPO, IGSF1, FREM1, RYR3, NGDN, CD96, RPL17, LAT2, ZNG1A, RFX7, YJU2, SLIT2, SVBP, CLN3,
MEIOC, CREBZF, PANX3, KATNA1, PLA2G4A, THUMPD1, BRD8, VWA5A, CNGA2, CD320, RAD51AP1, SERPINA11, P2RY10, MORN3, H2BC10, BNIP3, ANKRD10, KATNBL1, ANKMY2, COL11A1, P2RY1, IL38, GRINA, ARG1, TMPRSS7,
UGT1A3, NPR2, ERCC6L, ACOXL, OR52D1, SLC26A2, PIEZO2, CDC25A, RPAP2, FLYWCH2, MAD2L1, PEAR1, CMPK1, MAGEB16, PWP1, DMTF1, APOA4, LANCL1, ZNF664, SWSAP1, RNF144B, FKBP9, ACRV1, HECA, KRT7,
PIWIL4, RBM47, ERBB2, MAPKAP1, TMEM219, KDF1, NCS1, PCBD1, TNRC6A, LTB4R, PTPRCAP, WIPF1, CTSS, AHNAK, RASGRP3, MLF1, BSG, ACKR5, ITGB5, SRD5A1, KRT25, RBPMS2, OXGR1, SHROOM1, CCL17,
ESRP1, ABCB11, GGT1, MLC1, COQ4, PAFAH2, SDC4, NUF2, PCBD2, COL6A2, SHISA2, NLRP5, CRABP2, ZNF658, DNAAF2, DERA, PNLIP, USHBP1, MAFG, TAS2R16, KCTD21, SRP72, MEP1A, VWF, TRIML1,
PAH, TGS1, UFSP1, PNPLA2, NUDT16, DNAJC19, ALKBH3, LDB1, ALKBH8, LYSMD3, ZNF567, ARRDC1, CDCA7, CPLANE1, ARMC8, CDKL4, ATG7, GPC6, CCN2, LRRC8D, TERF1, DAPL1, NOP16, ATP8B2, OAZ1,
LIME1, LAD1, TSPOAP1, TNFRSF19, KAT8, MAPK12, SLC25A32, PCP4, LMAN1L, NHLH1, GNPAT, RASSF6, CFAP68, BSPRY, IGFBPL1, CYP2E1, RPS13, SPATA4, IL13RA2, BUB1, STAT5A, ASB15, BAZ2B, CLDN5, RNF180,
RRAS2, DEF8, GPX8, RFX1, RNPS1, SLC33A1, SAMSN1, ELOF1, ARHGEF1, CDC20, COP1, DNAJB12, RBMX2, ART4, XBP1, ARID3A, LMF1, TMEM117, SOD3, RHBDF2, HNRNPLL, TSLIG1, FGFBP1, C18orf54, TRIM27,
MATCAP1, OLFML1, DPF2, MUC13, SCARA5, FBXO2, SEPTIN5, CYP1B1, GRM2, CPSF4L, MTMR10, MSRB2, MYH4, ANGPT2, UBE2O, NUP43, ACOT8, CDKAL1, GATA2, MOB3B, NDUFB4, PLSCR1, PPP1R16A, KDM8, SRGAP1,
PCDHGA12, TSEN34, THBD, RMND5A, IL21, TMEM201, C2orf80, GMPS, BRCA1, PRKAG2, SERPIND1, KMT5C, LDOC1, ITM2B, HPX, PCSK1N, PHLDA1, EPYC, KCNJ8, NAGA, NOP9, BATF3, ZNRF1, EPHX1, NPFF,
DCTD, LMBRD1, IRAK1, CYP4F8, BSX, RCAN1, NRP2, MTHFD2, TOP3B, THOC3, SPACA3, STAT5B, CKAP2L, SLITRK6, OR7A17, SMOC1, GBA1, AP5B1, ABCG2, SMC2, PSMD10, PLD2, ISL2, SHQ1, PHKA2,
RBM4B, HGFAC, CWC15, EFTUD2, EIF4EBP1, VRK2, MRPS35, SSRP1, TMEM168, NUDC, BPI, CLNK, MFSD6L, COMMD8, SLC6A14, SGIP1, ENKUR, SLC51A, TMEM204, HAO1, ALDH1L1, SYNGR2, STK11IP, TIMM50, LIG1,
AFF3, SIGLECL1, ARHGEF17, MMP12, VPS33A, SEMA4G, CHAD, LCTL, TIPARP, PKD1L1, IL17RB, SMAGP, RPL7, CYP4F22, NTMT1, PDE4B, RIMOC1, ELF3, GPR55, RCBTB2, SSBP1, NLRC4, POFUT3, VDR, BAIAP2L2,
ESCO2, NAPRT, FCER1G, VPREB3, RWDD4, AQP7, WNT8A, EPHB1, GALNT13, NUBP2, EPX, OSR1, KCNH8, PGLYRP2, MMAA, SAA2-SAA4, DERL2, NECAP2, DLX1, G6PC1, RPS25, ANAPC13, SSBP4, IFIT1B, TCTA,
CAVIN2, RAB29, SBNO2, MELTF, PAK1, ODF2L, CORO1C, ZSCAN20, JUND, ARL2BP, MRC1, INO80C, L2HGDH, CPSF3, RABL3, FOXRED2, USP1, WBP4, BIK, STAT1, USE1, ECH1, PNMT, ARL14, MAGEB1,
PRKAA2, PNN, PRSS23, KRCC1, PLBD1, HSD3B1, LRIT1, RAB30, B3GNT8, NYX, GPN3, NRG4, SLC35A4, ANPEP, TYW5, LYZ, PTGS2, RNASE4, RPS27L, SFSWAP, TSR3, TESK1, METTL21A, AVPR2, ATP5IF1,
CXCL16, ACTR5, NAA60, UNC119, ADAMTS2, ANKS4B, C2orf42, SPMAP2L, ATF3, SPAG11B, ZNF644, CCS, POSTN, KANSL1, OR2V2, RUBCNL, FOXJ3, CIAO3, BNIP2, L3HYPDH, PROC, PHOSPHO2, LTF, PTRH2, IFITM3,
CSN2, RBP1, CHD2, AMDHD2, FKBP6, TCIM, HADHB, NELFE, DENND10, SFXN2, CARHSP1, MAN2A1, PDE9A, CDK18, TTC3, ADCYAP1, ADAMTSL5, ZSCAN22, FGFBP3, VIL1, CXCL17, CYP7B1, RAB27A, HAUS4, NEK5,
IDO2, TLX2, LYRM9, CDC14A, HEMGN, SDSL, GSTA3, SCG2, KRTCAP3, RCC1, ADAM28, CCDC169-SOHLH2, CNGA4, MRM2, SLAMF7, TEX261, FIS1, EFCAB7, NDUFV3, AKR1B10, RBM38, TMLHE, PRSS50, NCK2, TNFRSF21,
FOXB1, HLX, TRIM28, SPTB, CMSS1, GNG5, MMP28, MCM2, HAUS8, EARS2, PSMB3, SPTBN4, AVPI1, CCL4, METTL22, SEC61B, BCL2L11, WIPF2, ATP5PD, RHPN1, ABHD4, DNASE1, ADAT2, TSLP, PAX9,
CDH3, DBR1, PROKR2, SNX6, CNN1, DDX5, HSP90B1, MGAT1, CHIA, CDKN2B, SPTA1, TRIM54, TMC6, EPM2AIP1, LPXN, GRHL1, FABP5, REG3G, MMP3, COG2, RNASE2, CCL28, NDUFAF1, KRT17, EMC9,
SKAP1, CIZ1, UXT, DRAM1, MCM6, POLR1G, AMOTL2, NT5DC1, MED7, SYT13, EIF4A3, AMACR, SEMA4A, ADAMTS12, INHBC, FGFR3, CCDC106, LCA5L, MED31, IL33R, GLO1, PPM1D, ICAM2, LILRA5, ERP44,
TCEAL7, INTS9, CES4A, TAC1, RNF135, UBE2Q2, INSL5, RAPSN, OR51T1, MAEL, CTNS, NRM, CSDC2, DENND4B, TAF9, DCN, ASB9, ADCY4, ASB4, TDRD3, SLC2A4, KEAP1, TRPT1, FIBIN, KCNK13,
FGF19, LIPT1, NIPAL2, EXOC3, SUCNR1, HSD17B13, TSLIG3A, IRF1, GHR, DHFR, ALPI, WBP1, ZDHHC19, OR4C3, PLA2G12A, NRIP2, MYCBPAP, ARHGAP24, TAF1D, ERI1, CELSR3, PPEF2, CPXM2, SPINK1, CDK15,
EMC6, TAPBP, EFR3B, CDH23, FOXL1, TMEM145, NRROS, TLR6, PLA2G15, GPER1, ITIH5, GZMK, ANKRD29, UQCRC1, CD200R1, PTPN13, FBRS, UEVLD, NOX4, SLC6A11, PTPN22, MYEF2, RASSF9, EIF2B3, LSM14A,
NLE1, PER3, KHK, SSH3, KIAA1328, PRMT6, SH3PXD2B, ENTPD1, PDLIM2, PCDHB14, GPR85, FGF8, PPM1M, PPAT, ACADS

Low expression (141):
- MTDH (metadherin)
- RALGPS1 (Ral GEF with PH domain and SH3 binding motif 1)
- CREBBP (CREB binding lysine acetyltransferase)
- RAB39B (RAB39B, member RAS oncogene family)
- KCTD2 (potassium channel tetramerization domain containing 2)
- NQO1 (NAD(P)H quinone dehydrogenase 1)
- WTAP (WT1 associated protein)
- MYDGF (myeloid derived growth factor)
- ZNF48 (zinc finger protein 48)
- EIF5B (eukaryotic translation initiation factor 5B)
- CUL9 (cullin 9)
- ZBTB33 (zinc finger and BTB domain containing 33)
- TNMD (tenomodulin)
- NIT1 (nitrilase 1)
- PCCB (propionyl-CoA carboxylase subunit beta)
- ENTREP2 (endosomal transmembrane epsin interactor 2)
- MTIF3 (mitochondrial translational initiation factor 3)
- DCAF15 (DDB1 and CUL4 associated factor 15)
- SOWAHD (sosondowah ankyrin repeat domain family member D)
- PSME2 (proteasome activator subunit 2)
- NSUN7 (NOP2/Sun RNA methyltransferase family member 7)
- TP73 (tumor protein p73)
- TMEM86B (transmembrane protein 86B)
- WDR59 (WD repeat domain 59)
- SEL1L (SEL1L adaptor subunit of SYVN1 ubiquitin ligase)
- H2AJ (H2A.J histone)
- SGCB (sarcoglycan beta)
- NET1 (neuroepithelial cell transforming 1)
- USP5 (ubiquitin specific peptidase 5)
- NSMCE3 (NSE3 component of SMC5/6 complex)
- ABCB8 (ATP binding cassette subfamily B member 8)
- PRDM10 (PR/SET domain 10)
- STAC (SH3 and cysteine rich domain)
- ROBO3 (roundabout guidance receptor 3)
- MNAT1 (MNAT1 component of CDK activating kinase)
- UBE2E1 (ubiquitin conjugating enzyme E2 E1)
- R3HCC1L (R3H domain and coiled-coil containing 1 like)
- BBIP1 (BBSome interacting protein 1)
- POR (cytochrome p450 oxidoreductase)
- SKIC2 (SKI2 subunit of superkiller complex)
- METTL1 (methyltransferase 1, tRNA methylguanosine)
- ZNF385B (zinc finger protein 385B)
- KCTD6 (potassium channel tetramerization domain containing 6)
- LRRC19 (leucine rich repeat containing 19)
- RNF217 (ring finger protein 217)
- ZBTB46 (zinc finger and BTB domain containing 46)
- FAM171A1 (family with sequence similarity 171 member A1)
- KLF9 (KLF transcription factor 9)
- ZNF585A (zinc finger protein 585A)
- HEXB (hexosaminidase subunit beta)
- CAMKMT (calmodulin-lysine N-methyltransferase)
- XK (X-linked Kx blood group antigen, Kell and VPS13A binding protein)
- ASAH1 (N-acylsphingosine amidohydrolase 1)
- BCL2L15 (BCL2 like 15)
- BCAS2 (BCAS2 pre-mRNA processing factor)
- RDH14 (retinol dehydrogenase 14)
- CDK8 (cyclin dependent kinase 8)
- ZNF704 (zinc finger protein 704)
- GPATCH1 (G-patch domain containing 1)
- REV3L (REV3 like, DNA directed polymerase zeta catalytic subunit)
- USP44 (ubiquitin specific peptidase 44)
- HSF1 (heat shock transcription factor 1)
- PASK (PAS domain containing serine/threonine kinase)
- TRMT44 (tRNA methyltransferase 44 homolog)
- YEATS2 (YEATS domain containing 2)
- SLC25A16 (solute carrier family 25 member 16)
- PPP3R1 (protein phosphatase 3 regulatory subunit B, alpha)
- JMJD1C (jumonji domain containing 1C)
- DDX10 (DEAD-box helicase 10)
- CTRB2 (chymotrypsinogen B2)
- FOXP4 (forkhead box P4)
- LYPLA2 (lysophospholipase 2)
- COPS8 (COP9 signalosome subunit 8)
- UXS1 (UDP-glucuronate decarboxylase 1)
- SEC23IP (SEC23 interacting protein)
- CSE1L (chromosome segregation 1 like)
- TINAG (tubulointerstitial nephritis antigen)
- OAZ3 (ornithine decarboxylase antizyme 3)
- ABCA4 (ATP binding cassette subfamily A member 4)
- ZNF597 (zinc finger protein 597)
- GDF11 (growth differentiation factor 11)
- DHH (desert hedgehog signaling molecule)
- KHNYN (KH and NYN domain containing)
- RO60 (Ro60, Y RNA binding protein)
- TTLL4 (tubulin tyrosine ligase like 4)
- IMPA1 (inositol monophosphatase 1)
- NAT10 (N-acetyltransferase 10)
- INSC (INSC spindle orientation adaptor protein)
- WWC2 (WW and C2 domain containing 2)
- ATXN2 (ataxin 2)
- RASEF (RAS and EF-hand domain containing)
- TDP2 (tyrosyl-DNA phosphodiesterase 2)
- ZC3HAV1L (ZC3HAV1 like)
- ZC3H7B (zinc finger CCCH-type containing 7B)
- SRSF9 (serine and arginine rich splicing factor 9)
- BICD1 (BICD cargo adaptor 1)
- TECPR2 (tectonin beta-propeller repeat containing 2)
- TSKS (testis specific serine kinase substrate)
- SAFB2 (scaffold attachment factor B2)
- CTSG (cathepsin G)
- IKBKG (inhibitor of nuclear factor kappa B kinase regulatory subunit gamma)
- ZBED3 (zinc finger BED-type containing 3)
- PIK3CB (phosphatidylinositol-4,5-bisphosphate 3-kinase catalytic subunit beta)
- LYPD6 (LY6/PLAUR domain containing 6)
- RPS6KA1 (ribosomal protein S6 kinase A1)
- SRGAP2 (SLIT-ROBO Rho GTPase activating protein 2)
- ARL4D (ARF like GTPase 4D)
- CREG1 (cellular repressor of E1A stimulated genes 1)
- NELL1 (neural EGFL like 1)
- WDFY1 (WD repeat and FYVE domain containing 1)
- GSE1 (Gse1 coiled-coil protein)
- LMTK2 (lemur tail kinase 2)
- RIMS1 (regulating synaptic membrane exocytosis 1)
- NUP188 (nucleoporin 188)
- SYNE4 (spectrin repeat containing nuclear envelope family member 4)
- PNPLA5 (patatin like domain 5, triacylglycerol lipase)
- POLD3 (DNA polymerase delta 3, accessory subunit)
- RUVBL2 (RuvB like AAA ATPase 2)
- PRELID3A (PRELI domain containing 3A)
- RAB11FIP2 (RAB11 family interacting protein 2)
- KAT6A (lysine acetyltransferase 6A)
- CTR9 (CTR9 component of Paf1/RNA polymerase II complex)
- GFOD2 (Gfo/Idh/MocA-like oxidoreductase domain containing 2)
- TENT4A (terminal nucleotidyltransferase 4A)
- HECTD1 (HECT domain E3 ubiquitin protein ligase 1)
- ATP5MF-PTCD1 (ATP5MF-PTCD1 readthrough)
- CPNE4 (copine 4)
- PPP4R2 (protein phosphatase 4 regulatory subunit 2)
- NUP62 (nucleoporin 62)
- STAP1 (signal transducing adaptor family member 1)
- PTGES (prostaglandin E synthase)
- PDE10A (phosphodiesterase 10A)
- NPTX1 (neuronal pentraxin 1)
- RDH11 (retinol dehydrogenase 11)
- RUFY1 (RUN and FYVE domain containing 1)
- ST6GALNAC2 (ST6 N-acetylgalactosaminide alpha-2,6-sialyltransferase 2)
- PDCD10 (programmed cell death 10)
- PLPBP (pyridoxal phosphate binding protein)
- ABCG1 (ATP binding cassette subfamily G member 1)
- LYSMD1 (LysM domain containing 1)
- ACAD11 (acyl-CoA dehydrogenase family member 11)
